juvenile glaucoma
Xenopus tropicalis, Alliance of Genome Resources disease annotations

A primary open angle glaucoma early age of onset, rapidly progressive with more severely elevated and fluctuating intraocular pressures.

Identifier: DOID:1068
Synonyms: Glaucoma 1, Open Angle, A; glaucoma of childhood; GLC1A; MYOC-RELATED CONDITION
Parent terms: is a autosomal dominant disease; is a primary open angle glaucoma
Evidence codes: IEA electronic annotation

Associated genes (2):
- myoc (myocilin, trabecular meshwork inducible glucocorticoid response): implicated via orthology, IEA based on MYOC (Hsa)
- pax6 (paired box 6): implicated via orthology, IEA based on Pax6 (Mmu)
